Organism: Saccharomyces cerevisiae
Source: YeastEnrichr library Pfam Domains 2019
Set type: genes whose proteins contain a domain or belong to a family

Genes (10):
- AIF1 (Aif1p)
- GLR1 (glutathione-disulfide reductase GLR1)
- GLT1 (glutamate synthase (NADH))
- IRC15 (Irc15p)
- LPD1 (dihydrolipoyl dehydrogenase)
- NDE1 (NADH-ubiquinone reductase (H(+)-translocating) NDE1)
- NDE2 (NADH-ubiquinone reductase (H(+)-translocating) NDE2)
- NDI1 (NADH-ubiquinone reductase (H(+)-translocating) NDI1)
- TRR1 (thioredoxin-disulfide reductase TRR1)
- TRR2 (thioredoxin-disulfide reductase TRR2)

Set: Pyr redox 2
